Organism: Homo sapiens
Source: miEAA, NPInter mature

microRNAs (69):
- hsa-miR-612
- hsa-miR-2909
- hsa-miR-27b-3p
- hsa-miR-187-3p
- hsa-miR-578
- hsa-miR-141-3p
- hsa-miR-548v
- hsa-miR-624-3p
- hsa-miR-1296-5p
- hsa-miR-34a-3p
- hsa-miR-589-3p
- hsa-miR-103a-2-5p
- hsa-miR-200a-3p
- hsa-miR-1266-5p
- hsa-miR-27a-3p
- hsa-miR-4255
- hsa-miR-449b-3p
- hsa-miR-32-3p
- hsa-miR-140-3p
- hsa-miR-548a-3p
- hsa-miR-541-3p
- hsa-miR-181a-3p
- hsa-miR-606
- hsa-miR-526b-3p
- hsa-miR-449a
- hsa-miR-138-1-3p
- hsa-miR-1226-3p
- hsa-miR-199b-3p
- hsa-miR-551b-3p
- hsa-miR-3144-3p
- hsa-miR-181b-5p
- hsa-miR-381-3p
- hsa-miR-3159
- hsa-miR-15b-3p
- hsa-miR-26a-1-3p
- hsa-miR-425-3p
- hsa-miR-128-3p
- hsa-miR-199a-3p
- hsa-miR-222-3p
- hsa-miR-2115-3p
- hsa-miR-4262
- hsa-miR-4307
- hsa-miR-1252-5p
- hsa-miR-4280
- hsa-miR-3154
- hsa-miR-298
- hsa-miR-570-3p
- hsa-miR-625-3p
- hsa-miR-362-3p
- hsa-miR-493-3p
- hsa-miR-486-3p
- hsa-miR-543
- hsa-miR-3127-5p
- hsa-miR-300
- hsa-miR-181c-3p
- hsa-miR-221-3p
- hsa-miR-548u
- hsa-miR-513c-5p
- hsa-miR-888-3p
- hsa-miR-514b-3p
- hsa-miR-142-3p
- hsa-miR-548f-3p
- hsa-miR-1283
- hsa-miR-617
- hsa-miR-548e-3p
- hsa-miR-181d-5p
- hsa-miR-205-3p
- hsa-miR-449c-3p
- hsa-miR-34c-3p

microRNA set: NAP1L2
